GO term: B cell activation
Species: Sus scrofa
Database: Gene Ontology annotations
Description: The change in morphology and behavior of a mature or immature B cell resulting from exposure to a mitogen, cytokine, chemokine, cellular ligand, or an antigen for which it is specific.
Identifier: GO:0042113
Synonyms: B lymphocyte activation; B-cell activation; B-lymphocyte activation
Parent terms: is a lymphocyte activation
Child terms with annotated genes: B cell activation involved in immune response (39); B cell differentiation (43); B cell proliferation (13)
Aspect: biological process
Evidence codes: IBA biological aspect of ancestor; IEA electronic annotation

Genes annotated directly (4):
- RASGRP1 (RAS guanyl releasing protein 1): involved in, IBA; IEA
- CD22 (CD22 molecule): involved in, IBA; IEA
- CD40 (CD40 molecule): involved in, IEA; IBA
- MALT1 (MALT1 paracaspase): involved in, IBA

Genes annotated directly: involved in, IEA (12):
BTK, C3, CD79A, CXCR5, EPHB2, HSPD1, LAT2, LAX1, MS4A1, PHB1, PIK3CD, PLCG2

Further genes annotated to more specific terms (72):
- PHF14 (PHD finger protein 14)
- IRF2BP2 (interferon regulatory factor 2 binding protein 2)
- RAG1 (recombination activating 1)
- SMC2 (structural maintenance of chromosomes 2)
- GPS2 (G protein pathway suppressor 2)
- CD19 (CD19 molecule)
- GPR183 (G protein-coupled receptor 183)
- TMIGD2 (transmembrane and immunoglobulin domain containing 2)
- ADGRG3 (adhesion G protein-coupled receptor G3)
- SLC25A5 (solute carrier family 25 member 5)
- DLL1 (delta like canonical Notch ligand 1)
- KIT (KIT proto-oncogene, receptor tyrosine kinase)
- SPIB (Spi-B transcription factor)
- PCYT1A (phosphate cytidylyltransferase 1A, choline)
- RNF8 (ring finger protein 8)
- EXOSC3 (exosome component 3)
- A0A5G2QHB7
- A0A8W4F7R3
- ZBTB7A (zinc finger and BTB domain containing 7A)
- LOC100156936 (interferon alpha-11)
- RAG2 (recombination activating 2)
- LOC100155760 (interferon omega 1)
- VAV1 (vav guanine nucleotide exchange factor 1)
- IFN-DELTA-6 (interferon-delta-6)
- FNIP1 (folliculin interacting protein 1)
- DOCK10 (dedicator of cytokinesis 10)
- ST3GAL1 (ST3 beta-galactoside alpha-2,3-sialyltransferase 1)
- CD70 (CD70 molecule)
- CD40LG (CD40 ligand)
- NFKBIZ (NFKB inhibitor zeta)
- POU2AF1 (POU class 2 homeobox associating factor 1)
- IFNB1 (interferon beta 1)
- CDH17 (cadherin 17)
- DCAF1 (DDB1 and CUL4 associated factor 1)
- BATF (basic leucine zipper ATF-like transcription factor)
- NHEJ1 (non-homologous end joining factor 1)
- LRRC8A (leucine rich repeat containing 8 VRAC subunit A)
- EXOSC6 (exosome component 6)
- SLC39A7 (solute carrier family 39 member 7)
- IFN-OMEGA-2 (interferon-omega-2)
- ADAM17 (ADAM metallopeptidase domain 17)
- LYL1 (LYL1 basic helix-loop-helix family member)
- RABL3 (RAB, member of RAS oncogene family like 3)
- P49879
- IFN-ALPHA-1 (interferon-alpha-1)
- MFNG (MFNG O-fucosylpeptide 3-beta-N-acetylglucosaminyltransferase)
- IFN-OMEGA-5 (interferon omega 7)
- IFN-ALPHA-8 (interferon-alpha-8)
- SMC4 (structural maintenance of chromosomes 4)
- IKZF3 (IKAROS family zinc finger 3)
- CD79B (CD79b molecule)
- FLT3LG (fms related receptor tyrosine kinase 3 ligand)
- IFN-DELTA-2 (interferon-delta-2)
- CTPS1 (CTP synthase 1)
- TPD52 (tumor protein D52)
- FLT3 (fms related receptor tyrosine kinase 3)
- IFN-OMEGA-7 (interferon omega 7)
- PTPRC (protein tyrosine phosphatase receptor type C)
- IFN-ALPHA-15 (interferon-alpha-15)
- PTK2B (protein tyrosine kinase 2 beta)
- LFNG (LFNG O-fucosylpeptide 3-beta-N-acetylglucosaminyltransferase)
- GAPT (GRB2 binding adaptor protein, transmembrane)
- MEF2C (myocyte enhancer factor 2C)
- IL21 (interleukin 21)
- IFN-ALPHA-10 (interferon-alpha-10)
- LOC100737904 (interferon alpha-1-like)
- A0A4X1W6J7
- SANBR (SANT and BTB domain regulator of CSR)
- CEBPG (CCAAT enhancer binding protein gamma)
- IFNE (interferon epsilon)
- ATM (ATM serine/threonine kinase)
- ATP11C (ATPase phospholipid transporting 11C)
